Transcription factor: SMAD1 (SMAD family member 1)
Species: Homo sapiens
Database: ChEA3 tissue library, liver
Content: genes co-expressed with the factor in samples of this tissue

Co-expressed genes (300):
CCPG1, RP11-73B2.6, UBXN8, FAM91A1, RP11-505K9.4, CALML3, BP-2171C21.2, CLCP1, PGBD4P3, CCDC179, SEC22B, CFAP99, BMS1P21, ST13P5, RP11-403I13.4, AC007389.1, YTHDF3, SPINK7, MIPEPP3, MRPL35P3, HSFY2, RP11-84A14.6, API5P2, SCAMP1, GLUD1P6,
FAM25A, RP11-369J21.13, HCG22, RP11-343C2.7, MT1CP, XX-FW81066F1.2, RP11-128B16.5, RP11-157L3.6, SMIM2, RP11-508N22.9, SCGB1A1, TEX12, AC007228.8, ST3GAL1P1, RP11-15B24.3, PFN1P3, CLCA4, RP5-937E21.8, LINC00674, HNRNPA1P62, ZP3RP, CTD-2547E10.6, GPR79P, AC005779.2, RP11-382B18.5,
RP11-403I13.9, AL365273.1, BMS1P4, PSMB3P2, RP11-342A23.1, TRIM26BP, PPP1R2P2, RPL13P6, TSSK1B, RP11-741G21.1, RP11-343C2.9, RPS21P4, RP13-210D15.4, CTD-2285G11.1, GOLGA8M, ANKRD7, RP11-407P15.1, ESRRAP2, H3P4, SIGLEC22P, IDI2, ACSM5P1, CLDN34, AC023908.1, OR5AK2,
IMPA1P1, FAM238A, OFD1P6Y, SLC6A21P, PCBP2P1, DEFB109D, PSPC1P1, FADS2B, CEP164P1, AC093642.5, AC010642.2, SAA2-SAA4, RP11-697N18.3, RP11-25H11.1, LRRC77P, RP11-69H7.2, UBE2L2, GLUD1P2, MUC22, HNRNPA1P7, FAM91A3P, RP11-475I24.9, AC010547.9, AC018735.1, AP002884.2,
PKD1L3, BMS1P7, PFN1P6, RPL23AP51, LMAN1L, PTCHD3P1, OR6M3P, AC213203.1, RNF2P1, MT1X, ADRB3, RP11-346J10.2, RP11-1221G12.2, RP11-98L12.2, RP11-206L10.8, ASB15, IFITM4P, RP4-614O4.11, ZNF705EP, POLDIP2, ABCB1, MED28P7, BMS1P2, RP11-23J9.6, CTD-2313N18.7,
CCDC196, RP11-212P7.1, ANKRD20A17P, GCSHP3, CTD-2207L17.1, CTD-2666L21.1, RP11-478C6.2, RP11-10G12.2, HMGN2P28, NUS1P2, RP11-403P17.5, CTC-490E21.12, PFN1P4, RP11-77K12.5, FBP2, ULK4P2, RP11-100G15.12, GNRHR, RP11-605P22.1, AC092835.2, MT1DP, OR2C3, CH17-478G19.2, RP11-553K23.2, RP11-885B4.2,
ANTXRLP1, RP11-303G3.6, HMGN2P38, RP11-236F9.2, ZNF705A, RP11-123K3.4, CTC-312O10.2, ABHD16A, KIAA0040, H3-7, FAM25BP, OR5AK1P, RP11-453E17.3, RBBP4P2, OR2A1, RP11-274B21.13, RPL23AP34, AC092798.2, AC000095.12, RP11-214K3.25, PCBP2, AC130709.1, DEFB109B, RP11-1036E20.7, RSU1P3,
OR5BK1P, HNRNPCP2, TRGV1, AC018804.6, RP11-903H12.5, C3orf80, ENPP7P4, RP11-307N16.6, PGA5, HMGB3P20, C5orf67, CSNK2A3, R3HDM2, IGKJ2, AC073135.8, CICP6, OR10J7P, LILRA3, SEC16B, RP3-465N24.5, AC243587.1, HMGN2P5, RP11-322E11.6, C11orf97, OR7E47P,
BMS1P3, PINK1, SLC30A5, PDZK1P1, ATE1OSP, HAPSTR1, GJA9, GS1-124K5.8, SPTLC1P1, RP11-702H23.2, ADAD2, HMGN2P27, FAM238B, RP11-1281K21.2, PRSS51, RP11-6B6.3, LRTM3, SYNJ2BP-COX16, RP11-111F5.5, PZP2P, SMURF2P1, SAA4, RP11-795F19.5, RP11-50E11.2, RP11-23J9.7,
CRNN, ZNF839P1, FDPSP7, ADAM20P1, SUGT1P1, CCL27, RP11-353N4.5, STRIP1, SRP54-AS1, RP3-454G6.2, RP11-727A23.1, PTMAP4, VN1R34P, PPP1R2, RP5-1065J22.4, ZFP92, PDXDC1, PPP1R2P1, AC004381.8, AC025263.3, CCDC150P1, PARGP1, ENPP7P1, AC010091.1, GLUD1P3,
RP11-248C1.3, VPS11, RP11-134G8.6, OR6E1P, OR5BT1P, RP11-146B14.1, RP11-143H17.1, RP11-231C14.6, AC144568.4, RP11-58C22.1, DPPA2P3, WASHC2FP, COX7BP2, RP11-643G16.4, NFATC3, RP11-848G14.2, ADIPOQ, AC108938.5, RP5-1173I20.1, LDHAL6B, DYNLRB2, RP1-37E16.12, RP11-574E24.3, SLC39A12, OR6U2P,
RP11-360D2.1, RP11-262H14.11, TRGV2, FXYD6-FXYD2, DPPA2P4, SLC25A52, FGF10, PPP1R2B, UCHL3, ETDB, RP11-141C7.5, RP11-727A23.8, TSSK2, EEF1DP2, VSTM2A, RPSAP41, PDE4DIPP4, C1QTNF9B, RP11-27I1.4, RP11-495P10.10, SPAAR, SPDYE18, RP11-119D9.4, RP11-104G3.2, HCG27
